Organism: Saccharomyces cerevisiae S288C
Source: Saccharomyces Genome Database phenotype annotations

Genes whose perturbation gives this phenotype (18):
- ADI1 (acireductone dioxygenase (Ni2+-requiring)): null, systematic mutation set, adenine-free medium supplemented with 5′-methylthioadenosine, fail to grow when 5′-methylthioadenosine (MTA) is the sole sulfur source PMID:40375736
- CCZ1 (Ccz1p): null, systematic mutation set, adenine-free medium supplemented with 5′-methylthioadenosine, fail to grow when 5′-methylthioadenosine (MTA) is the sole sulfur source PMID:40375736
- FET3 (ferroxidase FET3): null, systematic mutation set, adenine-free medium supplemented with 5′-methylthioadenosine, fail to grow when 5′-methylthioadenosine (MTA) is the sole sulfur source PMID:40375736
- FTR1 (high-affinity iron permease FTR1): null, systematic mutation set, adenine-free medium supplemented with 5′-methylthioadenosine, fail to grow when 5′-methylthioadenosine (MTA) is the sole sulfur source PMID:40375736
- GAL1 (galactokinase): null, systematic mutation set, adenine-free medium supplemented with 5′-methylthioadenosine, fail to grow when 5′-methylthioadenosine (MTA) is the sole sulfur source PMID:40375736
- GAL10 (bifunctional UDP-glucose 4-epimerase/aldose 1-epimerase): null, systematic mutation set, adenine-free medium supplemented with 5′-methylthioadenosine, fail to grow when 5′-methylthioadenosine (MTA) is the sole sulfur source PMID:40375736
- GAL3 (transcriptional regulator GAL3): null, systematic mutation set, adenine-free medium supplemented with 5′-methylthioadenosine, fail to grow when 5′-methylthioadenosine (MTA) is the sole sulfur source PMID:40375736
- MDE1 (methylthioribulose 1-phosphate dehydratase MDE1): null, systematic mutation set, adenine-free medium supplemented with 5′-methylthioadenosine, fail to grow when 5′-methylthioadenosine (MTA) is the sole sulfur source PMID:40375736
- MEU1 (S-methyl-5-thioadenosine phosphorylase): null, systematic mutation set, adenine-free medium supplemented with 5′-methylthioadenosine, fail to grow when 5′-methylthioadenosine (MTA) is the sole sulfur source PMID:40375736
- MRI1 (S-methyl-5-thioribose-1-phosphate isomerase MRI1): null, systematic mutation set, adenine-free medium supplemented with 5′-methylthioadenosine, fail to grow when 5′-methylthioadenosine (MTA) is the sole sulfur source PMID:40375736
- RPE1 (ribulose-phosphate 3-epimerase RPE1): null, systematic mutation set, adenine-free medium supplemented with 5′-methylthioadenosine, fail to grow when 5′-methylthioadenosine (MTA) is the sole sulfur source PMID:40375736
- RSC2 (Rsc2p): null, systematic mutation set, adenine-free medium supplemented with 5′-methylthioadenosine, fail to grow when 5′-methylthioadenosine (MTA) is the sole sulfur source PMID:40375736
- RVS161 (amphiphysin-like protein RVS161): null, systematic mutation set, adenine-free medium supplemented with 5′-methylthioadenosine, fail to grow when 5′-methylthioadenosine (MTA) is the sole sulfur source PMID:40375736
- RVS167 (amphiphysin): null, systematic mutation set, adenine-free medium supplemented with 5′-methylthioadenosine, fail to grow when 5′-methylthioadenosine (MTA) is the sole sulfur source PMID:40375736
- TRP5 (tryptophan synthase TRP5): null, systematic mutation set, adenine-free medium supplemented with 5′-methylthioadenosine, fail to grow when 5′-methylthioadenosine (MTA) is the sole sulfur source PMID:40375736
- UTR4 (putative acireductone synthase UTR4): null, systematic mutation set, adenine-free medium supplemented with 5′-methylthioadenosine, fail to grow when 5′-methylthioadenosine (MTA) is the sole sulfur source PMID:40375736
- YDR290W: null, systematic mutation set, adenine-free medium supplemented with 5′-methylthioadenosine, fail to grow when 5′-methylthioadenosine (MTA) is the sole sulfur source PMID:40375736
- YJL022W: null, systematic mutation set, adenine-free medium supplemented with 5′-methylthioadenosine, fail to grow when 5′-methylthioadenosine (MTA) is the sole sulfur source PMID:40375736

Phenotype: utilization of sulfur source: absent (5'-S-methyl-5'-thioadenosine)
Parent terms: is a utilization of sulfur source: absent
